Relations of Homo sapiens DNAJB4 in curated interaction databases, through Pathway Commons

DNAJB4 interacts with ABHD15 (IntAct/BioGRID) [PMID 28514442, 33961781]; ACY1 (BioGRID) [PMID 35831314]; AHSA1 (BioGRID) [PMID 22939629, 26344197]; ANGPTL4 (IntAct/BioGRID) [PMID 28514442]; ANK2 (BioGRID) [PMID 33957083]; APOBEC3D (IntAct/BioGRID) [PMID 28514442, 33961781]; ARGLU1 (BioGRID) [PMID 33957083]; ASB4 (BioGRID) [PMID 24337577]; ATP5PO (BioGRID) [PMID 33957083]; ATXN1 (IntAct) [PMID 32814053]; BAG1 (IntAct/BioGRID) [PMID 25036637]; BAG2 (BioGRID) [PMID 33957083, 33961781]; BAG3 (BioGRID) [PMID 23824909]; BAG5 (BioGRID) [PMID 32850835, 33957083, 33961781]; BAP1 (BioGRID) [PMID 35446349]; BCAR1 (IntAct) [PMID 28007913]; BRD4 (BioGRID) [PMID 32416067]; C3orf38 (IntAct/BioGRID) [PMID 26186194, 28514442, 33961781]; CARD8 (BioGRID) [PMID 33961781]; CBX5 (BioGRID) [PMID 33957083]; CCDC138 (BioGRID) [PMID 33957083]; CCDC61 (BioGRID) [PMID 33957083]; CFTR (IntAct) [PMID 36012204]; CPSF1 (HPRD) [PMID 17289029]; CRMP1 (BioGRID) [PMID 22863883].
DNAJB4 interacts with CTNNB1 (HPRD) [PMID 17289029]; DET1 (BioGRID) [PMID 33961781]; DNAJB1 (IntAct/BioGRID) [PMID 26186194, 28514442, 33957083, 33961781, 35271311]; DNAJB5 (IntAct/BioGRID) [PMID 26186194, 28514442, 33957083, 33961781, 35271311]; DNAJB6 (BioGRID) [PMID 33957083]; DNAJC7 (IntAct/BioGRID) [PMID 26496610]; DNAJC9 (BioGRID) [PMID 35271311]; DPF3 (BioGRID) [PMID 35945219]; ECPAS (BioGRID) [PMID 26344197]; EFTUD2 (BioGRID) [PMID 28515276]; EIF4H (BioGRID) [PMID 33957083]; ERCC8 (BioGRID) [PMID 29531219]; ESR1 (BioGRID) [PMID 27483141]; ESR2 (BioGRID) [PMID 29509190]; ETF1 (BioGRID) [PMID 26344197]; FBXW11 (BioGRID) [PMID 25515538]; GDI2 (BioGRID) [PMID 35271311]; GIGYF1 (BioGRID) [PMID 35271311]; GLB1 (IntAct/BioGRID) [PMID 26186194, 28514442]; GLIS2 (HPRD) [PMID 17289029]; GPSM2 (HPRD) [PMID 17289029]; GRB2 (BioGRID) [PMID 33957083]; GRPEL1 (BioGRID) [PMID 26344197]; GSTP1 (BioGRID) [PMID 35271311]; HERC2P9 (BioGRID) [PMID 33961781].
DNAJB4 interacts with HNF4A (BIND) [PMID 14988562]; HSF1 (BioGRID) [PMID 36339263]; HSPA1A (BioGRID) [PMID 21231916, 35148989, 35271311]; HSPA1B (BioGRID) [PMID 21231916, 35148989, 35271311]; HSPA1L (BioGRID) [PMID 33957083, 35271311]; HSPA2 (BioGRID) [PMID 33957083]; HSPA4 (BioGRID) [PMID 26344197, 33957083, 35271311]; HSPA5 (IntAct/BioGRID) [PMID 26496610]; HSPA6 (BioGRID) [PMID 21231916, 21988832]; HSPA7 (BioGRID) [PMID 21231916, 35148989, 35271311]; HSPA8 (BioGRID) [PMID 26344197, 32687490, 33957083, 33961781, 35271311]; HSPA9 (BioGRID) [PMID 26344197]; HSPH1 (BioGRID) [PMID 26344197, 33957083, 33961781, 35271311]; HTT (IntAct) [PMID 32814053]; HYOU1 (BioGRID) [PMID 26344197]; INF2 (BioGRID) [PMID 33961781]; ISG15 (BioGRID) [PMID 16009940]; JUN (IntAct) [PMID 25609649]; KCNC4 (IntAct/BioGRID) [PMID 28514442, 33961781]; KCNE3 (BioGRID) [PMID 33961781]; KCNK3 (IntAct) [PMID 36012204]; KHDC1 (BioGRID) [PMID 33961781]; KLHL26 (BioGRID) [PMID 33961781]; KLHL34 (BioGRID) [PMID 33961781]; L3MBTL2 (BioGRID) [PMID 33957083].
DNAJB4 interacts with LCMT2 (BioGRID) [PMID 33961781]; LOXL4 (BioGRID) [PMID 33961781]; LTV1 (BioGRID) [PMID 33957083]; MANSC1 (IntAct/BioGRID) [PMID 28514442, 33961781]; MAP3K3 (IntAct) [PMID 14743216]; MAS1 (BioGRID) [PMID 33961781]; MDM2 (BioGRID) [PMID 21988832]; METTL3 (IntAct/BioGRID) [PMID 29507755]; MLF1 (BioGRID) [PMID 33961781]; MLF2 (IntAct/BioGRID) [PMID 25036637, 33957083]; MOV10 (BioGRID) [PMID 22658674]; MRGPRX4 (BioGRID) [PMID 33961781]; MS4A15 (BioGRID) [PMID 33961781]; MYC (BioGRID) [PMID 35013218]; NBR1 (BioGRID) [PMID 33957083]; NLRP8 (BioGRID) [PMID 33961781]; NPAS1 (BioGRID) [PMID 33961781]; NPM1 (BioGRID) [PMID 20145123]; NRBP1 (BioGRID) [PMID 33957083]; NUDC (IntAct/BioGRID) [PMID 27173435]; OPRM1 (BioGRID/HPRD) [PMID 16542645]; OR6T1 (BioGRID) [PMID 33961781]; P2RX6 (IntAct/BioGRID) [PMID 26186194, 28514442, 33961781]; PABPN1 (IntAct/BioGRID) [PMID 11371506]; PELI3 (BioGRID) [PMID 26186194].
DNAJB4 interacts with PGRMC1 (BioGRID) [PMID 33957083]; PLD2 (BioGRID) [PMID 35007762]; PLD5 (BioGRID) [PMID 35007762]; PLEKHA4 (BioGRID) [PMID 31091453]; PLPBP (BioGRID) [PMID 35831314]; POLR1D (BioGRID) [PMID 21988832]; PPP1R15A (IntAct) [PMID 29109149]; PRKN (BioGRID) [PMID 35256949]; PRPF8 (BioGRID) [PMID 28515276]; PSPC1 (BioGRID) [PMID 26344197]; PYCR3 (BioGRID) [PMID 33961781]; RAD21 (BioGRID) [PMID 22145905]; RANBP3 (BioGRID) [PMID 22863883]; RARA (BioGRID) [PMID 20145123]; RBFOX2 (HPRD) [PMID 17289029]; RCN2 (BioGRID) [PMID 33957083]; RNF43 (BioGRID) [PMID 35676246]; RPS25 (BioGRID) [PMID 33957083]; RUVBL2 (IntAct/BioGRID) [PMID 32296183]; SDIM1 (BioGRID) [PMID 21255413]; SHARPIN (IntAct/BioGRID) [PMID 30561431]; SHMT2 (BioGRID) [PMID 22658674]; SIM2 (BioGRID) [PMID 33961781]; SLC16A11 (IntAct) [PMID 28666119]; SMAD3 (BioGRID) [PMID 21988832].
DNAJB4 interacts with ST13 (BioGRID) [PMID 33957083]; STIP1 (BioGRID) [PMID 26344197, 33239621, 33957083]; STYK1 (IntAct/BioGRID) [PMID 35384245]; SYNM (IntAct/BioGRID) [PMID 26186194, 28514442, 33957083, 33961781]; TAGLN (IntAct) [PMID 32774160]; TANK (IntAct/BioGRID) [PMID 30561431]; TAX1BP1 (BioGRID) [PMID 33545068]; TBC1D22A (IntAct/BioGRID) [PMID 26186194, 28514442, 33961781]; TBL1X (BioGRID) [PMID 21988832]; TBL1Y (IntAct/BioGRID) [PMID 28514442, 33961781]; TBPL2 (BioGRID) [PMID 15234975]; TGOLN2 (BioGRID) [PMID 35696571]; TGS1 (IntAct/BioGRID) [PMID 26496610]; TIGAR (BioGRID) [PMID 33957083]; TLE2 (BioGRID) [PMID 33961781]; TMEM231 (BioGRID) [PMID 33957083]; TMEM260 (BioGRID) [PMID 35271311]; TPT1 (BioGRID) [PMID 28846114]; TPTE2 (BioGRID) [PMID 33961781]; TRIM25 (BioGRID) [PMID 29117863]; TSR1 (BioGRID) [PMID 33957083]; TTLL1 (IntAct/BioGRID) [PMID 26186194, 28514442, 33961781]; TTLL12 (IntAct/BioGRID) [PMID 26186194, 28514442, 33957083, 33961781]; TUBA1A (IntAct) [PMID 27291054]; TUBB3 (IntAct) [PMID 27291054].
DNAJB4 interacts with U2AF2 (HPRD) [PMID 17289029]; WDR41 (BioGRID) [PMID 33957083]; WDR72 (BioGRID) [PMID 33961781]; WIPI2 (IntAct) [PMID 20562859]; WNK1 (HPRD) [PMID 17289029]; WRAP73 (IntAct/BioGRID) [PMID 26186194, 28514442]; XAB2 (HPRD) [PMID 17289029]; YWHAZ (IntAct/BioGRID) [PMID 26496610]; YY1 (BIND) [PMID 15782117]; ZBTB18 (IntAct) [PMID 35800763]; ZBTB38 (BioGRID) [PMID 29490077].